Organism: Homo sapiens
Source: Rat Genome Database disease ontology annotations
Evidence codes: EXP inferred from experiment; IEP expression pattern; ISS sequence or structural similarity

Genes annotated directly (13):
- ACAN (aggrecan): EXP from CTD PMID:12868502
- CDKN1A (cyclin dependent kinase inhibitor 1A): EXP from CTD PMID:12868502
- COL3A1 (collagen type III alpha 1 chain): EXP from CTD PMID:12868502
- DCN (decorin): EXP from CTD PMID:12868502
- DUX4 (double homeobox 4): EXP from CTD PMID:22796148
- ELN (elastin): EXP from CTD PMID:12868502
- FAT1 (FAT atypical cadherin 1): ISS from MouseDO
- GSTT2 (glutathione S-transferase theta 2 (gene/pseudogene)): EXP from CTD PMID:12868502
- HSPA1B (heat shock protein family A (Hsp70) member 1B): EXP from CTD PMID:12868502
- HSPA4 (heat shock protein family A (Hsp70) member 4): EXP from CTD PMID:12868502
- LARGE1 (LARGE xylosyl- and glucuronyltransferase 1): ISS from MouseDO
- LUM (lumican): EXP from CTD PMID:12868502
- SLC25A4 (solute carrier family 25 member 4): IEP PMID:15551024

Further genes annotated to more specific terms (11):
ADSS1 DNMT3B DYSF FRG1 LRIF1 PURA RTN2 RYR1 SMCHD1 TK2 XK

Disease: facioscapulohumeral muscular dystrophy
An autosomal dominant degenerative muscle disease characterized by slowly progressive weakness of the muscles of the face, upper-arm, and shoulder girdle. The onset of symptoms usually occurs in the first or second decade of life. Affected individuals usually present with impairment of upper extremity elevation. This tends to be followed by facial weakness, primarily involving the orbicularis oris and orbicularis oculi muscles. (Neuromuscul Disord 1997;7(1):55-62; Adams et al., Principles of Neurology, 6th ed, p1420)
Identifier: DOID:11727
Synonyms: facioscapulohumeral atrophies; facioscapulohumeral atrophy; Facio-Scapulo-Humeral Dystrophy; facioscapulohumeral muscular dystrophies; Facioscapulohumeral Type Progressive Muscular Dystrophy; Facioscapuloperoneal Muscular Dystrophy
Parent terms: is a muscular dystrophy
Child terms with annotated genes: facioscapulohumeral muscular dystrophy 3 (1); facioscapulohumeral muscular dystrophy 4 (1); facioscapulohumeral muscular dystrophy 1 (2); facioscapulohumeral muscular dystrophy 2 (7); Scapulohumeral Muscular Dystrophy (2)
